# BCL11B (BCL11 transcription factor B)

Organism: Homo sapiens
Source: ChEA3 tissue library, urinary
Content: genes co-expressed with the factor in samples of this tissue

Co-expressed genes (300):
XCL2 GZMA SIT1 TRAC SIRPG RPS23P8 RP11-40C6.2 CD37 AC092933.3 CCL4 RP5-1174J21.1 CCL4L2 CD8B HCST AC008759.1 EOMES MTND6P4 RP11-12M9.3 MTND4P24 FCRL6 MTND6P3 CTA-276O3.4 GMFG IFNG RP11-563H6.1
TRBC2 GZMK TPSB2 IGHG3 XCL1 RP11-277P12.6 EIF1P3 TRGC2 TPSAB1 IGLC1 IGHG4 MTND4P13 RP11-328L11.1 RP11-174N3.4 RPL7P2 RP11-67P15.1 RP5-1052M9.1 RP11-345J4.6 MTND4LP1 RPL34P34 HMGB1P22 CRTAM MTCO2P2 AC008065.1 PPIAL4E
RPL35AP4 RP11-655G22.2 IGHGP RPL7P9 RPL41P2 IGLC7 RP11-425L10.1 RP11-253E3.1 RPL18AP3 CD8A RP11-234N17.1 RP11-36C20.1 CXCR3 RPL32P14 CTD-2184D3.1 RPS20P14 CCL8 CXCL13 CYCSP45 RP11-692N5.2 CD3D CTSW TRBC1 AC092066.6 KLRF1
TAGAP GZMM RP5-1099D15.1 GPSM3 LTB AL645728.1 BTF3P14 COX7CP1 CD4 AC019084.7 CTD-2320J21.1 ADCYAP1 RPS3AP6 TIMM8BP2 CTB-159G17.3 KLF2 ROBO2P1 RP11-24C14.1 AC012671.2 MTCO1P3 CD247 RP11-283C24.2 CCDC74BP1 BTN3A1 CD3G
TBX21 ATP5F1EP2 RP11-771F20.1 CH17-8C20.5 ACKR1 BTF3P11 GLCCI1 TIGIT WAS ARL2BPP6 IGHV7-34-1 CTD-2528L19.3 CXCR4 CLEC9A NKG7 GFI1 CD2 RP11-302F12.1 CMTM7 TRBV3-1 MS4A7 AC005786.3 CTC-398G3.1 AC009245.3 IGFLR1
APOBEC3C RTN3P1 RP11-43D4.2 RPL23AP59 GPR18 FGFBP2 AC073657.1 CLEC4A CALHM6 ARHGAP30 RP11-761N21.2 SIGLEC7 PIM2 GIMAP5 GGTA1P HLA-DRB3 RP11-478C6.4 IGLC6 SLAMF6 FYB1 PDCD1 RGS1 PTPRCAP BTN3A2 APOBEC3H
CTC-505O3.1 RP11-230C9.1 AC079767.3 RUNX3 RGS10 CD52 SH2D1A CIMIP2A BCL2A1 CD79A AC007347.1 HLA-DPB1 KLRK1 RPS29 CCDC152 CPNE5 EVI2A CD69 MTND1P23 RP11-404E12.1 RGS13 ANKRD36P1 RP11-51F16.8 IGHV1-68 NDUFS5P5
TYROBP MS4A2 DERL3 RP1-102E24.1 MS4A4A ALOX5AP AC025750.5 HCLS1 HLA-DRB1 FSCN3 AF277315.13 PRF1 SCML4 EVI2B FCGR1BP IL2RB TOMM7 AP001052.1 RP11-388M20.7 FAM30B SNRPFP1 TENT4B AC097713.5 NCR3 RP1-273G13.2
TNFRSF17 RP11-294C11.2 HLA-DOA RP4-717I23.2 C1QA AC008914.1 IGLC2 SNX20 HLA-DRB4 MGC2752 RPS3AP25 CD3E RPL13AP6 PSMB10 TRBV14 GIMAP7 GZMH RP11-569H17.1 TMSB4XP4 AC009961.5 RPL5P22 CTD-2086L14.1 CTD-2555K7.1 CXCR6 OR4D6
MAX LSM6P2 RGS2 MTCO1P24 IGKC RPL30P7 CARINH RP11-550C4.4 RP11-244J10.1 NCF1C PDCD6 OR2W5 NR4A2 PRKCB HLA-DPA2 CD300A MT-ATP8 SLC25A28 BACC1 HVCN1 NCKAP1L OR5BJ1P RP11-174E22.2 FCER1G RP11-372E1.1
CASP8 RPL23AP74 IFITM2 BTG1 HLA-DRA PAG1 SLC15A3 FPR3 RPL10P3 ZNF331 RPS15AP17 FNBP1 ADA2 ZNF683 DCANP1 PEX39 SOCS1 RP11-162A23.5 RPL26P19 XKRYP6 CBX4 PTAFR RP11-598D12.1 CTLA4 IL2RG
MTCO2P20 CD48 RP11-707G14.8 SECTM1 TATDN2P1 RGCC ARHGAP9 CLECL1 DCD COX17 RP11-298I3.5 DUSP2 PLEK RP5-892F13.2 RP11-546B8.5 RP11-557B9.1 AC092580.1 CH17-60O17.11 IGHVII-44-2D LPXN C1QB NCF4 RP5-831C21.1 RP11-428I12.1 IGLJ3
